GO term: roof of mouth development
Species: Bos taurus
Database: Gene Ontology annotations
Description: The biological process whose specific outcome is the progression of the roof of the mouth from an initial condition to its mature state. This process begins with the formation of the structure and ends with the mature structure. The roof of the mouth is the partition that separates the nasal and oral cavities.
Identifier: GO:0060021
Synonyms: palatum development
Parent terms: is a animal gross anatomical part developmental process
Child terms with annotated genes: secondary palate development (6)
Aspect: biological process
Evidence codes: IEA electronic annotation; ISS sequence or structural similarity

Genes annotated directly (2):
- INHBA (inhibin subunit beta A): involved in, ISS; IEA
- TCF21 (transcription factor 21): involved in, ISS; IEA

Genes annotated directly: involved in, IEA (10):
- MSC (musculin)
- INTU (inturned planar cell polarity protein)
- EPHB2 (EPH receptor B2)
- CHD7 (chromodomain helicase DNA binding protein 7)
- FOXE1 (forkhead box E1)
- WDPCP (WD repeat containing planar cell polarity effector)
- LOXL3 (lysyl oxidase like 3)
- OSR1 (odd-skipped related transcription factor 1)
- PKDCC (protein kinase domain containing, cytoplasmic)
- FOXF2 (forkhead box F2)

Genes annotated directly: involved in, ISS (4):
MSX1, OSR2, SUMO1, TFAP2A

Further genes annotated to more specific terms (4):
- LRRC32 (leucine rich repeat containing 32)
- SMAD2 (SMAD family member 2)
- WNT5A (Wnt family member 5A)
- WNT8A (Wnt family member 8A)
